# mmu-miR-343

Organism: Mus musculus
Source: Enrichr library miRTarBase 2017
Set type: experimentally supported targets of a microRNA
Resource: http://mirtarbase.mbc.nctu.edu.tw/

Genes (64):
- Alkbh1 (alkB homolog 1, histone H2A dioxygenase)
- Axl (AXL receptor tyrosine kinase)
- Bace1 (beta-site APP cleaving enzyme 1)
- Btrc (beta-transducin repeat containing protein)
- C19ORF66
- C1ORF216
- Cacng2 (calcium channel, voltage-dependent, gamma subunit 2)
- Cdc37l1 (cell division cycle 37-like 1)
- Comt (catechol-O-methyltransferase)
- Csmd1 (CUB and Sushi multiple domains 1)
- Dzank1 (double zinc ribbon and ankyrin repeat domains 1)
- Eif5a (eukaryotic translation initiation factor 5A)
- Emx2 (empty spiracles homeobox 2)
- ERVFRD-1
- Exosc1 (exosome component 1)
- Exosc2 (exosome component 2)
- Fam199x (family with sequence similarity 199, X-linked)
- Fam81a (family with sequence similarity 81, member A)
- Fbxl16 (F-box and leucine-rich repeat protein 16)
- Foxf2 (forkhead box F2)
- Galnt13 (polypeptide N-acetylgalactosaminyltransferase 13)
- Gpr157 (G protein-coupled receptor 157)
- Grap2 (GRB2-related adaptor protein 2)
- Irf6 (interferon regulatory factor 6)
- Itgam (integrin alpha M)
- Kcnn1 (potassium intermediate/small conductance calcium-activated channel, subfamily N, member 1)
- Kctd1 (potassium channel tetramerisation domain containing 1)
- Kif21b (kinesin family member 21B)
- Lhfpl3 (lipoma HMGIC fusion partner-like 3)
- LINC00598
- Lpl (lipoprotein lipase)
- Mettl9 (methyltransferase like 9)
- Midn (midnolin)
- Mucl3 (mucin like 3)
- Nat14 (N-acetyltransferase 14)
- Nav2 (neuron navigator 2)
- Ncoa7 (nuclear receptor coactivator 7)
- Nol3 (nucleolar protein 3 (apoptosis repressor with CARD domain))
- Nr2f2 (nuclear receptor subfamily 2, group F, member 2)
- Ntrk2 (neurotrophic tyrosine kinase, receptor, type 2)
- Nucleolin (nucleolin multifunctional protein)
- Pgm5 (phosphoglucomutase 5)
- Phactr2 (phosphatase and actin regulator 2)
- Pm20d2 (peptidase M20 domain containing 2)
- Ppil4 (peptidylprolyl isomerase (cyclophilin)-like 4)
- Ptgdr (prostaglandin D receptor)
- Ptgfr (prostaglandin F receptor)
- Ptprn2 (protein tyrosine phosphatase receptor type N polypeptide 2)
- Pttg1 (pituitary tumor-transforming gene 1)
- Rasd2 (RASD family, member 2)
- Rbm14 (RNA binding motif protein 14)
- Riok2 (RIO kinase 2)
- Rs1 (retinoschisis (X-linked, juvenile) 1 (human))
- Sdc4 (syndecan 4)
- Sema3e (sema domain, immunoglobulin domain (Ig), short basic domain, secreted, (semaphorin) 3E)
- Slc4a8 (solute carrier family 4 (anion exchanger), member 8)
- Sox9 (SRY (sex determining region Y)-box 9)
- Spry4 (sprouty RTK signaling antagonist 4)
- Sri (sorcin)
- St3gal2 (ST3 beta-galactoside alpha-2,3-sialyltransferase 2)
- St6galnac1 (ST6 (alpha-N-acetyl-neuraminyl-2,3-beta-galactosyl-1,3)-N-acetylgalactosaminide alpha-2,6-sialyltransferase 1)
- Tmem130 (transmembrane protein 130)
- Wdr59 (WD repeat domain 59)
- ZNF839
